Organism: Xenopus laevis
Source: Gene Ontology annotations
Aspect: biological process
Evidence codes: ISS sequence or structural similarity

Genes annotated directly (1):
- suv39h1.L (suppressor of variegation 3-9 homolog 1 L homeolog): acts upstream of or within, ISS

GO term: pericentric heterochromatin formation
The compaction of chromatin located adjacent to the CENP-A rich centromere 'central core' and characterized by methylation of histone H3K9, into heterochromatin, resulting in the repression of transcription at pericentric DNA.
Identifier: GO:0031508
Synonyms: centromere chromatin silencing; centromeric heterochromatin biosynthesis; centromeric heterochromatin formation; centromeric silencing; chromatin silencing at centromere; heterochromatic silencing at centromere
Parent terms: is a constitutive heterochromatin formation
